# Stellate iris

Organism: Homo sapiens
Source: Human Phenotype Ontology gene annotations

A lacy pattern or iris pigmentation that resembles the spokes of a bicycle wheel.

Genes with this phenotype in their diseases (3):
- MARK2 (microtubule affinity regulating kinase 2): autosomal dominant intellectual developmental disorder 76 (OMIM:621285, 1/28)
- PRR12 (proline rich 12): neuroocular syndrome 1 (OMIM:619539, 3/3)
- SNRPN (small nuclear ribonucleoprotein polypeptide N): Prader-Willi syndrome due to translocation (ORPHA:177907, occasional)

Identifier: HP:0012775
Parent terms: is a Abnormal iris pigmentation
